GO term: chorismate synthase activity
Species: Candidozyma auris
Database: Gene Ontology annotations
Description: Catalysis of the reaction: 5-O-(1-carboxyvinyl)-3-phosphoshikimate = chorismate + phosphate.
Identifier: GO:0004107
Parent terms: is a carbon-oxygen lyase activity, acting on phosphates
Aspect: molecular function
Evidence codes: IEA electronic annotation

Genes annotated directly (1):
- CJI97_000465: enables, IEA
